# limbic system development (GO:0021761)

Organism: Homo sapiens
Source: miEAA, GO Annotations indirect mature

microRNAs (14):
hsa-miR-4306, hsa-miR-218-5p, hsa-miR-4444, hsa-miR-6079, hsa-miR-6077, hsa-miR-185-5p, hsa-miR-8087, hsa-miR-7-5p, hsa-miR-7161-5p, hsa-miR-4644, hsa-miR-548u, hsa-miR-4428, hsa-miR-99b-5p, hsa-miR-571
